microRNA set: regulation of cell fate commitment
Species: Homo sapiens
Database: miEAA, miRPathDB GO Biological process mature

microRNAs (4):
hsa-miR-128-1-5p hsa-miR-152-3p hsa-miR-363-3p hsa-miR-367-3p
